Set: PRP19
Species: Saccharomyces cerevisiae
Database: YeastEnrichr library PPI Hubs BioGRID 2018
Set type: interaction partners of the named gene

Genes (140):
PRP46, RPS12, NAM8, MSL1, DHH1, PRP31, SPP2, RPS4B, IES1, GPM1, SSA1, SSB1, PRP8, SNP1, SMX2, PML1, LSM6, SNU13, RCK2, RPS16B, LSM2, PRP40, RPS3, PRP6, RSE1,
RPC82, CWC21, IST3, IMD3, AIM4, SWR1, PRP38, BUD13, DED1, PRP22, CWC25, PRP4, PRE4, SNR19, CWC23, PRP11, SYF2, NOP1, PRP3, RPS20, YPL257W, CRM1, ISY1, PRP9, RPS9B,
YHC1, ESA1, PRP19, USB1, XRN1, CLF1, BNA7, LEA1, SMD3, RPS18A, SNR6, RPS14A, CWC24, LSM7, SMB1, UBC6, BUD31, PRP39, IMD2, SNR14, PRP42, MPT5, SMD1, STO1, CUS1,
YJU2, MUD1, MIH1, SNR7-S, CEF1, RPS2, NTC20, TDH1, MBP1, UFD4, SNU71, LSM8, LSM4, SYF1, SNU114, RPS13, DIB1, HSH49, MSS18, SPP381, CUS2, SNU56, BRR2, CDC40, SLU7,
CWC2, PRP16, SNT309, PRP21, SNF2, PAT1, SME1, SIS1, CCR4, LSM3, CWC22, PRP2, RPS1A, CBC2, LSM1, IMD4, SMX3, NPL3, RPS0A, SWI4, RPS7A, SPP382, URN1, SNR7-L, SNU66,
RPS5, RPS19B, LUC7, SMD2, CWC15, UBA3, ECM2, SAD1, ASC1, TEF1, SNU23, PRP43, SWI6, PRP45, HSH155
